Category: Transmembrane transport: calcium channel
Species: Caenorhabditis elegans
Database: WormCat

Genes (20):
stim-1, mca-2, F17C8.6, stg-1, tag-180, unc-36, ccb-2, spe-41, F22B5.10, egl-19, cca-1, mca-1, gtl-2, unc-79, flwr-1, stg-2, ccb-1, mca-3, unc-2, orai-1
